Organism: Saccharomyces cerevisiae
Source: YeastEnrichr library GO Cellular Component 2018
Set type: genes annotated to a Gene Ontology cellular component

Genes (184):
ANB1, ARD1, ARX1, ASC1, BUD27, CDC48, CIC1, FUN12, GCN1, GCN2, GCN20, HEF3, JJJ1, LSG1, MAP1, MRPL38, MRPL7, MRPS17, MRPS5, MRPS8, NAT1, NAT5, NHP2, NMD3, PAT1,
PLM2, REH1, REI1, RLI1, RLP24, RLP7, RPL10, RPL11A, RPL11B, RPL12A, RPL12B, RPL13A, RPL13B, RPL14A, RPL14B, RPL15A, RPL15B, RPL16A, RPL16B, RPL17A, RPL17B, RPL18A, RPL18B, RPL19A, RPL19B,
RPL1A, RPL1B, RPL20A, RPL20B, RPL21A, RPL21B, RPL22A, RPL22B, RPL23A, RPL23B, RPL24A, RPL24B, RPL25, RPL26A, RPL26B, RPL27A, RPL27B, RPL28, RPL29, RPL2A, RPL2B, RPL3, RPL30, RPL31A, RPL31B,
RPL32, RPL33A, RPL33B, RPL34A, RPL34B, RPL35A, RPL35B, RPL36A, RPL36B, RPL37A, RPL37B, RPL38, RPL39, RPL40A, RPL40B, RPL41A, RPL41B, RPL42A, RPL42B, RPL43A, RPL43B, RPL4A, RPL4B, RPL5, RPL6A,
RPL6B, RPL7A, RPL7B, RPL8A, RPL8B, RPL9A, RPL9B, RPP0, RPP1A, RPP1B, RPP2A, RPP2B, RPS0A, RPS0B, RPS10A, RPS10B, RPS11A, RPS11B, RPS12, RPS13, RPS14A, RPS14B, RPS15, RPS16A, RPS16B,
RPS17A, RPS17B, RPS18A, RPS18B, RPS19A, RPS19B, RPS1A, RPS1B, RPS2, RPS20, RPS21A, RPS21B, RPS22A, RPS22B, RPS23A, RPS23B, RPS24A, RPS24B, RPS25A, RPS25B, RPS26A, RPS26B, RPS27A, RPS27B, RPS28A,
RPS28B, RPS29A, RPS29B, RPS3, RPS30A, RPS30B, RPS31, RPS4A, RPS4B, RPS5, RPS6A, RPS6B, RPS7A, RPS7B, RPS8A, RPS8B, RPS9A, RPS9B, RQC1, RRP14, RSM18, RSM19, SIS1, SNL1, SNU13,
SQT1, TIF3, TIF5, TMA20, TMA64, TOS4, UTP30, YEF3, YGR054W

Gene set: cytosolic ribosome (GO:0022626)
